# Diffuse hepatic steatosis

Organism: Homo sapiens
Source: Human Phenotype Ontology gene annotations

A diffuse form of hepatic steatosis.

Genes with this phenotype in their diseases (4):
- ACOX1 (acyl-CoA oxidase 1): peroxisomal acyl-CoA oxidase deficiency (OMIM:264470)
- HADHA (hydroxyacyl-CoA dehydrogenase trifunctional multienzyme complex subunit alpha): Mitochondrial trifunctional protein deficiency (ORPHA:746, frequent)
- HADHB (hydroxyacyl-CoA dehydrogenase trifunctional multienzyme complex subunit beta): Mitochondrial trifunctional protein deficiency (ORPHA:746, frequent)
- COA8 (cytochrome c oxidase assembly factor 8): Non-progressive predominantly posterior cavitating leukoencephalopathy with peripheral neuropathy (ORPHA:436271, frequent)

Identifier: HP:0006555
Synonyms: Hepatic steatosis, diffuse
Parent terms: is a Hepatic steatosis
